GO0042608 t cell receptor binding
Homo sapiens, miEAA, miRWalk GO mature

microRNAs (2):
- hsa-miR-93-3p
- hsa-miR-128-3p
